teratoma
Homo sapiens, Harmonizome dataset HPO Gene-Disease Associations

A germ cell and embryonal cancer that is an encapsulated tumor with tissue or organ components resembling normal derivatives of all three germ layers. (Human Disease Ontology, DOID_3307)

Link: http://compbio.charite.de/hpoweb/showterm?id=HP:0009792
Set type: phenotype
Association: gene-phenotype associations by mapping disease genes to disease phenotypes
Measurement: association by data aggregation

Genes (7):
FGFR3, KIT, MNX1, NFIX, NSD1, SETBP1, STK11
